# median tuberal portion

Organism: Danio rerio
Source: FishEnrichr library Anatomy GeneRIF Predicted zscore
Set type: genes predicted for the term from their co-expression with genes already linked to it

Genes (22):
ntn1b, nrarpb, tgfb1a, pax3b, mef2cb, epas1b, fbn3, lrp5, slit1a, kdm6ba, vgll4a, emx3, draxina, hmcn2, mul2, trpv4, pth4, cdh5, fgf5, thpo, heg1, klf7a
